Organism: Rattus norvegicus
Source: Rat Genome Database disease ontology annotations
Evidence codes: ISO sequence orthology

Genes annotated directly (1):
- Pabpn1 (poly(A) binding protein, nuclear 1): ISO from OMIM

Disease: Oculopharyngeal Muscular Dystrophy 1
Identifier: DOID:9009411
Synonyms: OPMD1; PABPN1-RELATED CONDITION
Parent terms: is a oculopharyngeal muscular dystrophy
